# cleavage furrow

Organism: Homo sapiens
Source: Gene Ontology annotations
Aspect: cellular component
Evidence codes: EXP inferred from experiment; IBA biological aspect of ancestor; IDA direct assay; IEA electronic annotation; IMP mutant phenotype; ISS sequence or structural similarity

The cleavage furrow is a plasma membrane invagination at the cell division site. The cleavage furrow begins as a shallow groove and eventually deepens to divide the cytoplasm.

Genes annotated directly (40):
- ANKRD45 (ankyrin repeat domain 45): located in, IDA PMID:31208154; IEA
- ARF6 (ARF GTPase 6): is active in, IMP (part of midbody) PMID:16148947 | located in, IDA PMID:23603394; IEA
- CEP55 (centrosomal protein 55): located in, EXP PMID:16198290; IEA
- DCTN3 (dynactin subunit 3): located in, EXP PMID:9722614; IEA
- DIAPH3 (diaphanous related formin 3): is active in, IEA
- ECT2 (epithelial cell transforming 2): located in, EXP PMID:10579713; IDA PMID:16103226; IDA PMID:20047078; IEA
- EXOC7 (exocyst complex component 7): is active in, IDA (part of midbody) PMID:16148947
- HTR3A (5-hydroxytryptamine receptor 3A): located in, IDA PMID:19799413
- ICAM2 (intercellular adhesion molecule 2): located in, IDA PMID:19799413
- ITGB1 (integrin subunit beta 1): located in, EXP PMID:17956333; IEA
- LIMA1 (LIM domain and actin binding 1): located in, IDA PMID:20309963
- MASTL (microtubule associated serine/threonine kinase like): located in, IDA PMID:20538976; IDA PMID:20818157; IEA
- MEN1 (menin 1): located in, IDA PMID:14508515
- MYH10 (myosin heavy chain 10): located in, IDA PMID:11029059; IDA PMID:7699007
- MYH9 (myosin heavy chain 9): located in, IDA PMID:14508515; IDA PMID:7699007
- MYLK (myosin light chain kinase): is active in, IBA | located in, IDA PMID:15020676; IEA
- OR2A4 (olfactory receptor family 2 subfamily A member 4): located in, IDA PMID:22888021
- PDXP (pyridoxal phosphatase): colocalizes with, IDA PMID:15580268
- PITPNM1 (phosphatidylinositol transfer protein membrane associated 1): located in, EXP PMID:15125835; IEA
- PKN1 (protein kinase N1): located in, IDA PMID:17332740; IEA
- PKN2 (protein kinase N2): located in, IDA PMID:17332740; IEA
- PLCD3 (phospholipase C delta 3): located in, EXP PMID:17041247; IEA
- PLEKHG6 (pleckstrin homology and RhoGEF domain containing G6): located in, EXP PMID:16721066; IEA
- PPP1CC (protein phosphatase 1 catalytic subunit gamma): located in, EXP PMID:12529430; IEA
- PSD (pleckstrin and Sec7 domain containing): located in, IDA PMID:23603394; IEA
- RAB11A (RAB11A, member RAS oncogene family): located in, IDA PMID:15601896; IEA
- RAB11FIP3 (RAB11 family interacting protein 3): is active in, IBA | located in, EXP PMID:15158446; IDA PMID:15601896; IDA PMID:16148947; IDA PMID:18511905; 1 more
- RAB11FIP4 (RAB11 family interacting protein 4): is active in, IBA | located in, IDA PMID:15601896; IDA PMID:16148947; IEA
- RAB21 (RAB21, member RAS oncogene family): located in, EXP PMID:18804435; IEA
- RACGAP1 (Rac GTPase activating protein 1): is active in, IBA | located in, IDA PMID:16103226; IEA
- RALA (RAS like proto-oncogene A): located in, IDA PMID:18756269; IEA
- RHOA (ras homolog family member A): colocalizes with, IDA PMID:16103226 | located in, IEA
- RHOB (ras homolog family member B): located in, IDA PMID:16236794; IEA
- RHOC (ras homolog family member C): located in, IDA PMID:16236794; IEA
- SEPTIN12 (septin 12): located in, ISS
- SPIRE1 (spire type actin nucleation factor 1): colocalizes with, ISS
- SPIRE2 (spire type actin nucleation factor 2): colocalizes with, ISS; IEA
- STAMBP (STAM binding protein): is active in, IBA | located in, IDA PMID:18388320; IEA
- WDR73 (WD repeat domain 73): colocalizes with, IDA PMID:25466283 | located in, IEA
- ZFYVE19 (zinc finger FYVE-type containing 19): is active in, IBA | located in, IDA PMID:24814515; IEA

Genes annotated directly: located in, ISS; IEA (4):
HMCN1, PLK4, PSD2, SVIL

Genes annotated directly: located in, IEA (10):
NF2 RDX SEPTIN7 HMCN2 SEPTIN2 NDE1 SEPTIN6 SSH1 FSD1 PSTPIP1

Shown not to apply (1):
- PSD4 (pleckstrin and Sec7 domain containing 4): located in, IDA PMID:23603394

Identifier: GO:0032154
Parent terms: is a plasma membrane region; part of cell division site
